Organism: Homo sapiens
Source: Human Reference Atlas ASCT+B tables
Organ: placenta
References: https://doi.org/10.1038/ni904

Gene markers (1):
FOXP3

Cell type: regulatory T cell, placenta
Located in: endometrial stroma
